# amiodarone

Organism: Homo sapiens
Source: DSigDB
Evidence: text mining of abstracts

Genes named with it (16):
- ACE (angiotensin I converting enzyme): PMID 20811347, 21135597, 24568822, 22157519, 21098417, 20488299
- CDT1 (chromatin licensing and DNA replication factor 1): PMID 19703566, 24120508, 23686373, 23738735, 23738735, 20472816
- CYGB (cytoglobin): PMID 21124313, 21714598, 24790817, 20362646, 20041841, 21070748
- CYP2C8 (cytochrome P450 family 2 subfamily C member 8): PMID 21450231, 22186998, 24505278, 23132435, 24684642, 21636598
- F9 (coagulation factor IX): PMID 22473049, 20564841, 21135805, 20410533, 20367591, 21972820
- GNPTAB (N-acetylglucosamine-1-phosphate transferase subunits alpha and beta): PMID 20552319, 20532436, 22080419, 20484827, 20387561, 24481778
- HLP (hyperkeratosis lenticularis perstans): PMID 20074258, 21070748, 21318593, 23686373, 23850736, 20472816
- IL6 (interleukin 6): PMID 21473915, 23579385, 20072146, 20072146, 23984597, 24914278
- INS (insulin): PMID 21174185, 20233976, 21531469, 20413337, 21512308, 20705496
- LDHA (lactate dehydrogenase A): PMID 23707191, 19931297, 24685772, 24914278, 23225815
- LYPLA2P1 (LYPLA2 pseudogene 1): PMID 23205299, 24255655, 23211207, 20356785, 24847349, 23546489
- PLXNA3 (plexin A3): PMID 21362707, 21489024, 22330675, 23284140, 22554874, 23185120
- PRG4 (proteoglycan 4): PMID 22368995, 22764462, 20926587, 21915844, 22985455, 20689491
- PRSS53 (serine protease 53): PMID 21450231, 24684642, 21636598, 23807523, 20653676, 21318593
- SLC25A20 (solute carrier family 25 member 20): PMID 22339636, 22892340, 25036027, 20332623, 24492373
- TNF (tumor necrosis factor): PMID 23931812, 23659671, 23042730, 23042730, 19931297, 21984482
